Organism: Danio rerio
Source: Alliance of Genome Resources disease annotations
Evidence codes: IEA electronic annotation

Associated genes (2):
- yme1l1a (YME1-like 1a): implicated via orthology, IEA based on YME1L1 (Hsa)
- yme1l1b (YME1-like 1b): implicated via orthology, IEA based on YME1L1 (Hsa)

Disease: optic atrophy 11
An optic atrophy characterized by delayed psychomotor development, intellectual disability, ataxia, optic atrophy, and leukoencephalopathy consistent with mitochondrial dysfunction that has material basis in homozygous or compound heterozygous mutation in the YME1L1 gene on chromosome 10p12.1.
Identifier: DOID:0111436
Synonyms: OPA11
Parent terms: is a autosomal recessive disease; is a Hereditary Optic Atrophies
